Pathway: lysinuric protein intolerance pathway
Species: Rattus norvegicus
Database: Rat Genome Database Pathway Ontology annotations
Description: A disorder resulting from an impaired transport pathway of positively charged amino acids.
Identifier: PW:0001871
Synonyms: dibasic amino aciduria II pathway; hyperdibasic aminoaciduria pathway; LPI pathway; lysinuric protein intolerance disease pathway
Parent terms: is a inborn error of amino acid metabolism pathway
Evidence codes: ISO sequence orthology

Genes annotated directly: ISO from SMPDB (33):
Aqp3, Slc7a8, Scnn1g, Nr3c2, Slc7a5, Scnn1b, Atp1a3, Atp1b1, Atp1b4, Scnn1a, Aqp1, Slc38a4, Slc7a6, Slc1a1, Slc3a2, Atp1b3, Atp1b2, Aqp2, Fxyd2, Slc22a2, Slc12a6, Atp1a4, Clcnka, Slc3a1, Atp1a1,
Atp1a2, Slc7a7, Slc7a9, Slc22a6, Slc12a3, Slc14a2, Slc6a20a, Slc12a1
